Set: Hydranencephaly
Species: Homo sapiens
Database: Enrichr library Rare Diseases GeneRIF ARCHS4 Predictions
Set type: genes associated with a disease
Resource: https://www.ncbi.nlm.nih.gov/gene/about-generif

Genes (200):
YAP1, PFKP, SCARF2, TUBB6, ABL1, MYH9, ADAMTS7, LTBP2, TRAM2, MYO1C, PXDN, SLC4A2, DBN1, CDH11, VCL, KIF5B, SDF4, LMNA, RRBP1, FAM20C, ZNF469, IGFBP4, ITGA3, GAS6, PXDC1,
TAGLN, EPHA2, COL1A1, CREB3L1, VASN, CLIC4, FBN1, LAMP1, POFUT1, CKAP4, SH3PXD2B, CD151, NIBAN2, YKT6, CAPN2, HDLBP, FRMD6, CRIM1, LASP1, MPZL1, TSPAN4, EXT2, FSTL1, CALU, LGALS1,
CALR, VAT1, BMP1, LOXL1, EFNB2, PLXND1, PDLIM7, SH3BP4, FERMT2, EMILIN1, SLC39A7, HEG1, TRIOBP, LRRC59, VCP, ADGRA2, PKM, TNFRSF12A, EVC, NDST1, GANAB, ADAMTS12, ESM1, CDC42BPB, LAMC1,
CCND1, MCAM, DAPK3, CTNNA1, COL6A2, NRP1, KIRREL1, PARVA, COL6A1, COL4A2, PSMD2, LAMB2, CD276, SEPTIN11, MMP14, COL6A3, SHC1, ACTG1, POFUT2, MAP4K4, SMTN, RAI14, PVR, PLOD3, NID2,
LOXL2, MARVELD1, TTYH3, SPARC, ANKRD52, RRAS, LAMB1, ITGB1, JCAD, VEGFC, SURF4, ITGB5, COL1A2, EXT1, SLC16A3, COL5A1, TMEM184B, GALNT10, PTK7, NACC1, NID1, CD248, PLEC, ADAM9, GALNT2,
GPC1, STC2, RHOC, CCN1, CAV1, ECE1, TPM4, CNOT12, FN1, LMNB2, WNT5B, EFEMP2, ANLN, RAB35, COL5A2, SELENON, ACTN4, FSCN1, MICAL2, RAB11FIP5, PRSS23, NT5E, HSPG2, SYDE1, CSPG4,
CCN2, SEC61A1, CHPF2, EIF4G1, KDELR2, OSMR, TPD52L2, VIM, EHD2, MYL9, PLXNA1, TIMP2, LOX, PALM2AKAP2, SHB, BCAR1, FLNA, IGFBP7, BDNF, ARSJ, FOXL1, CHST3, FKBP10, MRC2, ZDHHC5,
TUBB, THBS1, RCN3, TEAD1, WDR1, COL12A1, CAVIN1, PTTG1IP, PDCD1LG2, SEPTIN10, DLL4, RCN1, TRIO, MARCHF4, ACTN1, GNG12, AFAP1, NRP2, SLC39A13, P3H3, MYOF, FOXC2, PLAU, NECTIN2, PLOD1
